EXT1 (Homo sapiens): relations recorded in MSigDB transcription factor motif sets

EXT1 has its expression controlled by CUX1; FOXF2; FOXO1; FOXO4; GCM1; IRF1; MECOM; MYOG; SP1; STAT5A; TCF3; YY1.